GO term: transaminase activity
Species: Candidozyma auris
Database: Gene Ontology annotations
Description: Catalysis of the transfer of an amino group to an acceptor, usually a 2-oxo acid.
Identifier: GO:0008483
Synonyms: aminotransferase activity
Parent terms: is a transferase activity, transferring nitrogenous groups
Child terms with annotated genes: 4-aminobutyrate:2-oxoglutarate transaminase activity (1); amino acid transaminase activity (3)
Aspect: molecular function
Evidence codes: IEA electronic annotation

Genes annotated directly: enables, IEA (17):
CJI97_001009, B9J08_000766, B9J08_002478, B9J08_003517, CJI97_000767, CJI97_000881, B9J08_000460, CJI97_003526, B9J08_005210, B9J08_003452, CJI97_000460, B9J08_000863, CJI97_002021, CJI97_003590, B9J08_000990, B9J08_001713, CJI97_005293

Further genes annotated to more specific terms (3):
- B9J08_002453
- CJI97_001997
- CJI97_003604
